Congenital aphakia
Homo sapiens, Human Phenotype Ontology gene annotations

Absence of the crystalline lens of the eye as a result of a developmental defect.

Identifier: HP:0007707
Synonyms: Lens agenesis
Parent terms: is a Aplasia/Hypoplasia of the lens; is a Aphakia

Genes with this phenotype in their diseases (3):
- FOXE3 (forkhead box E3): Congenital primary aphakia (ORPHA:83461, very frequent); congenital primary aphakia (OMIM:610256)
- MT-CYB (mitochondrially encoded cytochrome b): Histiocytoid cardiomyopathy (ORPHA:137675, very rare)
- TONSL (tonsoku like, DNA repair protein): SPONASTRIME dysplasia (ORPHA:93357, occasional)
